# Fanconi anemia complementation group U

Organism: Homo sapiens
Source: Rat Genome Database disease ontology annotations
Evidence codes: IAGP association of genotype and phenotype

A Fanconi anemia that has material basis in homozygous mutation in the XRCC2 gene on chromosome 7q36.

Genes annotated directly (1):
- XRCC2 (X-ray repair cross complementing 2): IAGP from ClinVar; IAGP from OMIM; IAGP from ClinVar PMID:25741868; 1 more

Identifier: DOID:0111085
Synonyms: Fanconi anemia of complementation group U; FANCU
Parent terms: is a autosomal recessive disease; is a Fanconi anemia
